Organism: Homo sapiens
Source: Harmonizome dataset Pathway Commons Protein-Protein Interactions
Set type: interacting protein
Association: protein-protein associations from low-throughput or high-throughput protein-protein interaction data
Measurement: association by data aggregation

Genes (48):
POLR2E, PDRG1, PPP1R13L, TOX4, RRP1B, PPP3CB, PPP1R13B, WDR82, PPP1R18, PPP1CB, UBC, ERBIN, RPAP3, PPP1R9A, SCRIB, PPP1R2, CNST, CCDC85C, PFDN2, YLPM1, PPP1CA, MYO6, PPP1R11, CDCA2, ADISSP,
CDK5, PPP1R7, URI1, CCDC85B, PFDN6, CDK5R1, PPP1R9B, TP53BP2, NUP50, DNAAF10, MKI67, PYGB, RUVBL2, SHOC2, PPP1CC, RIF1, TPRN, CFTR, PPP1R10, ZFYVE9, KIF18A, PPP1R8, PIH1D1

Gene set: LMTK2
lemur tyrosine kinase 2. The protein encoded by this gene belongs to the protein kinase superfamily and the protein tyrosine kinase family. It contains N-terminal transmembrane helices and a long C-terminal cytoplasmic tail with serine/threonine/tyrosine kinase activity. This protein interacts with several other proteins, such as Inhibitor-2 (Inh2), protein phosphatase-1 (PP1C), p35, and myosin VI. It phosporylates other proteins, and is itself also phosporylated when interacting with cyclin-dependent kinase 5 (cdk5)/p35 complex. This protein involves in nerve growth factor (NGF)-TrkA signalling, and also plays a critical role in endosomal membrane trafficking. Mouse studies suggested an essential role of this protein in spermatogenesis. [provided by RefSeq, Oct 2009] (NCBI Entrez Gene Database, 22853)
Link: http://www.ncbi.nlm.nih.gov/gene/22853
